Depressed Mood
Homo sapiens, Harmonizome dataset DisGeNET Gene-Phenotype Associations

Link: https://www.disgenet.org/browser/0/1/0/C0344315
Set type: phenotype
Association: gene-phenotype associations curated from genetic association studies
Measurement: genetic association by data aggregation from genome-wide association and other genetic association studies

Genes (1353):
ASMT, CALM3, SLC6A3, CACNA1E, INO80C, CRK, GPER1, DBH, CFH, LIG3, GYPE, CORT, STAT1, HCN1, GRIN2A, FKBP4, ADRA2A, NGFR, DYNLL1, PPIG, MAPT, MUC1, RGS2, FAAH, KREMEN2,
EHMT1, PPP1R3C, F3, NDUFS4, PITX2, NES, ZNF197, SLC1A2, CD163, MUSK, TBX4, ST3GAL4, NRAS, GRIN2B, NR5A1, A1CF, MKS1, INSRR, TLR4, NPSR1, NOS1AP, PPBP, UNC13B, CDKN2A, SOX2,
CHM, MAD1L1, B3GAT1, APLNR, TERT, TGFA, STMN1, TSKU, CAPS, KCNJ6, COX8A, SKP2, FXR1, CD36, RNF19A, GHRL, GYPA, IFNG, RGS10, DST, SLC4A10, ESR1, MRGPRX4, CFL1, CYP2D7,
RORA, CCR2, IL2RA, KCNK9, GCG, CRHR2, TBP, CASP1, ZNF354C, RNF213, KL, ACCS, BGLAP, ELANE, TGFB1, MCF2L2, STK32C, KITLG, PTH, PNPLA6, TRH, LEPR, ATP12A, NLRP12, CDK5,
NRTN, GRAP2, OTULIN, SNAI1, ACSL4, CLEC4E, RGS7, PIK3CB, TCF7L2, ISG20, REST, AR, CALB2, CD160, ALDH7A1, GRM2, CSPG4, RAB40B, COX5A, NLRP6, TACR3, TRERF1, RFC2, HARS1, CSF1,
GLRX3, PANX1, LTA4H, TET1, FMR1, TBCA, NCAM1, ZGLP1, CHRNB2, KIT, PPP2CA, OGG1, PRRT2, DLD, LPP, LINC02210-CRHR1, ANTXR2, ACTG1, LPAR1, NF2, HPGDS, SFSWAP, IL13, IL1A, RAPGEF4,
MAP3K20, LILRB2, EGF, WNK1, RYR2, PSEN1, INPP5K, TGFBR3, CYP19A1, ADCYAP1R1, SERPINE1, ZMYM2, ITGB2, LTA, EPHA4, DDIT4, IFNL3, DRD1, PTGS1, MTR, TCN1, NPEPPS, ANXA4, ACKR1, FOXL1,
PPARG, CYB561, ERBB4, FBXW7, PDPK1, CR1, SYNM, GPKOW, CYSLTR1, IL17A, HINT1, ADCY7, OAT, MAPK8, BPI, EBI3, PPP1R2C, NEFL, TET2, IDO1, PNPLA2, GALR3, RELA, C1QL1, PF4,
PINK1, IL10, DDT, SYP, HTR1A, CYP3A4, PCLO, TSPAN31, GPR50, PSIP1, TXN, CBS, IFNA2, PTGS2, SAT1, RLN3, IL1RN, SST, NXPH1, ASPA, ADRA2C, APOA1, GAD2, TSNAX, GDE1,
ARSI, CD38, AMPD1, SRR, MKI67, MT-CO2, TDO2, HSPA2, CHRM3, PLA2G4A, TOLLIP, LIPA, RNF5, CYP2D6, NLGN3, SIRT6, GALC, GH1, GRM3, CHDH, BRCA1, HDAC6, TSPO, TSSK2, C3,
SLCO1C1, NR3C2, CSF1R, TAT, PPP1R3B, TCF4, RUNX1T1, TIMP1, PPM1F, CRTAP, P2RY2, SLC12A2, STN1, KTN1, AVPR1B, MAOA, FGF21, PDGFB, SQOR, LDHA, ATN1, DLX3, FZD4, RABGEF1, CNTF,
HNF1A, HSP90B1, NOTCH1, NTS, CASP12, SMUG1, ELN, RAPSN, SERPING1, GTF2I, RCL1, IL6, KRT20, GPR17, ALOX5AP, OAS2, AOAH, SELP, DCANP1, FGFR1, SAA1, GRM5, GPX4, DUSP1, TRAF6,
EGFR, THPO, CCL11, C1QTNF9, RAP1A, ATM, KLK8, SYN1, ADIPOQ, DTNBP1, TRPA1, CD68, WWC1, ME1, POLDIP2, SYNE1, GADD45A, PLXNA2, SULT1E1, AMPD3, PAM, SETD2, TRD, P2RX5, SCPEP1,
ASPNAT, DIO1, DEFB1, GPR39, MCIDAS, CNBP, MME, CD81, NUDT6, IGF1R, NLRP3, CRH, YWHAE, GRHL3, SYNGR1, CAMP, GALR2, SORCS3, GALR1, PGP, PDK1, CREBRF, GSTM1, LTBP3, NPC1,
CALM1, NUSAP1, CCL4, PAWR, PEX5L, CAMK2A, DCP1B, TLR3, SEPHS1, PRCP, DIO3, LIMK1, CRY2, GAP43, ARSD, UBE2I, PVALB, P2RX1, PLB1, FST, OXTR, P2RX4, PIK3CA, MC1R, VCPIP1,
RSPO1, MCAT, CCK, IL37, CXCL1, CCL5, TNIP3, CC2D1A, MYBPH, UCHL1, MTTP, OR10A4, NANS, ZBP1, CREB3L1, APRT, HTR2C, MTHFD1L, HACD3, SULT1A1, NPY, TNNI3, ATF7IP, LXN, GABRB3,
SLC16A10, NOD2, FGF22, DCTN1, BPIFA2, NTRK2, SGK1, XYLT2, POLG, ACKR3, ESR2, M6PR, AIM2, NDRG2, DAPK1, TRIM21, PDSS1, GPR158, NDE1, PRKAR1A, PROM1, MVD, GNB3, EPHB2, MOCOS,
STX2, COX4I1, CPT1A, DECR1, VAMP7, SYT1, PGD, IGF1, IL22, STXBP3, MAP1LC3B, PEG10, COL9A1, SIRT2, PIK3R3, CX3CR1, ASPM, MT2A, NRP1, CYP2C19, PLA2G1B, SOAT1, GLUL, OPRM1, PLA2G7,
PDIA2, FAS, CAMKMT, SLC12A7, FOSB, F2R, SOSTDC1, SPAST, IRF2, PRKAB1, NTF4, GRK2, MYT1L, ADORA2A, PREP, SLC2A1, PIK3CD, TIMELESS, NGF, HCLS1, ATXN3, BAG3, ACTG2, CLTA, MRGPRX3,
SOCS1, CRY1, ITGA9, VEGFA, FABP7, ACTB, SIAE, MAOB, GJA1, SLC17A5, CRHBP, ALOX5, GRIA4, IL1B, ATP6V1B2, PTPRC, ICAM1, ITK, OXER1, BRCA2, SRM, NOS3, ROCK2, DIXDC1, AGT,
PRMT1, NPAS4, ACACA, TSPYL1, NOTCH2, SCD, CD1A, MMRN1, GC, ABCA13, ZNF92, B2M, LCN2, IL4, HLA-B, ACSS2, ITGB3, S100A1, CMKLR1, FLNA, HDAC2, PGPEP1, GRIA3, RETN, VIPR2,
REN, KCNH4, CHRNA5, ENG, P4HB, FLVCR1, PLA2G15, WDHD1, COPE, TERF2IP, AGO1, ADRA2B, SERPIND1, DDIT3, MT3, UBXN11, EDN1, VLDLR, AVP, ATF3, SLC5A2, NOS1, ADCYAP1, EPHB1, FOXO3,
CLDN5, PLG, TWNK, CALR, VDR, TTN, MAG, KRT7, HTR1B, OPN5, SDS, GEMIN4, SHCBP1, ARIH1, TTR, OXT, PDE1B, MEN1, TSACC, DRD2, AKR1C4, FOLH1, EDA, MYD88, TBX5,
TPH2, PDYN, FKBP5, PSPN, INPPL1, SLC22A3, TLE1, NTF3, ATXN2, ENHO, FHL5, ADAMTS2, ARL4C, PLAU, SCN8A, CTRL, PADI1, TICAM1, CTLA4, ENDOU, FGF9, IL33, PDE4A, FLT4, SF3B1,
RGS5, EIF4E, RAC1, CHRNA4, CAT, ATP4A, DNASE1, ROS1, MARCKS, MALT1, COL9A2, SORL1, SLC1A3, GPT, HDAC9, DHDDS, ACOT7, BCAR1, CSF3, USE1, LAMC2, AMH, CCL4L2, AKR1A1, SIRT1,
PRKAA1, BST1, HSPA8, DRD3, FOS, TGFBI, LIFR, CCL4L1, CEBPZ, CXCL2, SNCA, FAP, CHAT, CYP2E1, PPRC1, ZEB1, CHRM2, RELN, UBE2Z, OTX2, SIK2, MMP9, CSTA, HOXD13, ADIG,
ZC4H2, TMBIM6, GRIN1, LAMTOR1, GLI3, AKR1C2, ARRB1, TWIST1, NLRP1, CCND1, TACR2, GRIA2, CCL2, FGFR3, MAFK, GRM7, P2RX2, PSMC5, CCHCR1, ACTBL2, FANCD2, CCL3, IFNB1, TNIP1, CPE,
ACOX1, GDF15, KIDINS220, IFNA1, PDGFA, STAR, CXCR6, SERPINA3, IFNAR1, MBP, RARA, PTGDS, BATF2, GPI, NPY2R, PPARD, MMP2, BMAL1, ENAH, MUC21, STAT6, MOG, GATA3, PPP1R9B, ALB,
CALB1, CAPN1, CLYBL, PIK3R1, CAPNS2, GSTP1, LGI1, CXCL8, KDR, POMC, EIF4EBP1, CBLIF, KRIT1, SLC5A7, CRTC1, KDM6B, MEIS1, EBPL, TES, IFNA13, BICC1, MMEL1, KRAS, IL2RB, PER1,
AGTR2, PRDX5, NEIL1, ADCY5, NFE2, SLC33A1, SMS, BMP6, UQCRQ, HAT1, PRSS50, MMP12, ABCA1, PLA2G2A, MCF2L, MTHFR, LBP, TPPP2, KCNH8, PPP1R1B, S100A10, PEG3, COL9A3, CDKN2C, PLAG1,
NUCB2, TFF3, SLC17A7, PNN, BCL2, SHC4, NTN1, TBC1D9, SLC35G1, HTR2A, GCH1, CA2, AMT, HMGB1, PTEN, CYP2C9, BECN1, APOB, UTS2, IDS, NTRK3, EPO, MRGPRX1, SRSF5, KEAP1,
LY6E, NR3C1, PLXNB1, HMGN3, CLU, SMIM10L2A, SRPX, SLC29A2, CPLX1, SIM1, BRD2, LTB4R2, LGALS1, ADRA1A, AZGP1, PGF, PSMD9, MAPK3, DCLRE1C, KANK2, CHPT1, KHSRP, IL6R, VTCN1, HCRTR2,
APLN, TLE5, FHIT, HSD11B1, SMIM10L2B, SIGLEC7, WASF2, DMTN, ACE, ELK3, NOS2, KDM4A, SELENBP1, APPL2, GDNF, GLI1, MUC16, DEAF1, UGCG, EZH2, SMR3A, GPRC6A, PSPH, GRM8, IGFALS,
ATXN7, ATRAID, HSPA4, FGF13, SYT7, SLC16A1, GPM6A, S100A12, DAO, GAL, RBM14, RNH1, MDH2, SLC25A20, GGCT, DHH, MAP6, IDO2, HTR7, EEF1E1, CRYGD, SELENOP, KYAT1, LGR6, CTNND1,
DGCR8, MEF2A, YWHAZ, OTUD7A, MTRR, PLAT, ALPL, ARC, NBEAL2, RNPC3, APOA4, LOC105371045, RNF150, PON1, TRIT1, PGR, RPL17, TNFSF11, UBE2D1, AGTR1, HMOX1, DISC1, NLGN4Y, MORC1, PCNT,
CHL1, ATP7B, CUX1, APOBEC3C, RAPGEF3, ANK1, RBM14-RBM4, BHLHE22, GSK3B, HTR3A, AADAT, MTOR, GPR42, MARK3, GABPA, AHSA1, MC4R, SLC6A15, PRLR, GRIK2, CISH, GORASP1, BTBD8, GLS, CD70,
CACNA1C, CABP1, SRI, JAK2, NRGN, GCLC, GNAQ, ST8SIA4, ADRB2, OSR1, TSPAN33, BAX, NKPD1, FZD1, SUCLA2, AMY1A, TPSG1, GPR151, DNAJC5, F2RL3, USH1G, CDKN1C, FGD1, ALDH2, ATP5F1A,
APOF, TGDS, PNOC, IGFBP7, HP, KCNK2, P2RX7, KLK1, CYP46A1, IGFBPL1, FBLN2, CACYBP, HOMER1, SERPINA5, SLC6A4, ARMC9, DRD4, STAT3, TRPC3, SERPINF1, MYL12A, LGALS3, TP53, CNR2, CDK6,
LGALS3BP, GRIN2D, SCLY, SORT1, E2F1, AHR, PRKN, STIM2, ASIP, RIDA, GBA1, CTNNB1, ACAD8, MXD1, ZNF80, DNASE1L3, PPARGC1A, ACHE, PFN1, SGCA, GHSR, SCN10A, CHRNB4, OPN4, CA12,
MAGED1, MARS1, CNTN3, HTR5A, FTO, ASXL1, CDYL, RGN, POTEM, PCNA, WSCD2, MZB1, CASP8AP2, MAPK14, MANF, SPNS1, SOD2, PIGR, TFAP2B, BDNF, ALPK1, HTT, RNF123, TYK2, SLC18A2,
MMP7, VCAM1, DAZAP2, CIT, SMAD2, CIAO3, TACR1, ARTN, PTPN4, BSG, REG1A, SMPD1, IL2, GRIK4, CD6, MYL12B, ARSA, PMCH, IGFBP1, THOP1, PAFAH1B1, GLO1, SREBF1, ZBTB24, TP53INP1,
SPOCK1, NOL3, WFS1, GTF2IRD1, AP2B1, CASP3, ADCY1, ATF2, PLXNA3, EGR1, COMT, SCARA5, PCLAF, PIK3CG, CACFD1, PRKCB, ABCC9, CS, PCBD1, IMPACT, TNF, REM1, GPX1, KRT8, VGF,
MCHR1, DPYSL2, NRXN1, DICER1, MS4A1, FOXQ1, GYPC, ETV3, ISG15, NRG1, PER2, NHS, FOXO1, ORM1, PDE4B, LHFPL6, TNFSF10, CDK7, CFP, IGF2, S100A8, FFAR1, NLGN2, ABL1, CD2AP,
WASF1, MSTN, TNFRSF11B, CXCR2, SLC29A3, OCA2, NEGR1, ZBTB7A, TMX1, PPP2R2B, SIGIRR, AVPR1A, AMY1C, TSSK1B, ANKK1, EYA1, EEF2, APOE, ADM, ITGAL, TNFAIP3, PRL, MECP2, NPPC, SLC6A8,
CCL24, HSP90AA1, SLCO1B1, MED12, OR2AG1, SV2A, MAP2K5, AIMP2, DBI, IL18, MYLK, MAP3K8, SLC18A1, SRF, SERPINA1, APP, MTNR1B, AGRP, LPAR3, CAMK2B, LEP, DEPDC7, GOLPH3, CNR1, TNFRSF1B,
IGFBP2, FGF2, MBD2, BMP1, PHLDA2, PPARA, HIF1A, LPAR2, OPRL1, ABCC11, SLC9A1, ELAVL2, RPL34, ROPN1L, PEA15, APOA2, CARTPT, NFE2L2, CREB1, TNFRSF1A, UCP2, UCN, BRS3, NPS, AMY1B,
ETS2, GRIA1, SIGMAR1, NDEL1, TREM1, CFB, FZD6, DPP4, CHPF, STPG4, FES, ADCY8, FLAD1, CSE1L, EXOSC6, ACR, CALCR, COMP, PHF8, PLA2G6, TCF3, NPTN, ADRB1, PARP1, TST,
SHBG, GSN, PER3, DLG4, SMCP, ATP6AP2, GRIK3, HTR4, CYBB, HCRT, IL25, CCN2, TAL1, CAD, CDCA8, IRF8, LAD1, XBP1, ATG5, CABIN1, NR1D1, P2RX6, KYNU, TSC22D3, LRIT1,
ADAMTS13, SLA2, TMPRSS6, TIMP2, AMD1, ALYREF, TYMS, RYR1, ADRB3, SPINK1, BMS1, S100B, CCL18, AHI1, ENC1, PTX3, CTSC, CRP, CRLS1, CSF2, TAAR6, EPHA5, GAD1, TAC1, P2RY1,
PAEP, HSP90AB1, DEGS1, WDR26, WASF3, PCSK9, NARS1, LOC102723971, SOD1, MUTYH, MAPK1, CST3, DESI1, MPG, CALCA, MAX, FDPS, AKT1, FZD5, CDH13, DDX53, MSMB, BCAP31, NFKB1, ABCC8,
ETFA, CRHR1, GPR65, EDNRA, OPRK1, ARID1A, GYPB, SLC6A2, VIP, NGEF, INSR, SERPINB2, MCPH1, CALM2, HGS, P2RX3, ELK1, DLX4, ADAM10, H1-0, NTRK1, FASLG, SDHD, SULT2A1, DNAH8,
UQCRB, HTR3B, PRKAA2, MPO, TPH1, NRG4, MEFV, PTPN5, CAMK2G, TLR5, NELL1, IKBKB, TNC, ACTA2, OPN1SW, AQP4, RPS6KA3, EGR3, CD200R1, HBM, MIF, FEZ1, LRP2, KLK3, FAT1,
SAGE1, CYP2B6, SLC8A1, GUCY2D, ADH1B, CAPN2, PSAT1, HTR6, IL18R1, MCL1, IRF6, SSTR4, TRPV1, PKD2L1, PDC, TMEM106B, DAOA, ASPSCR1, NPPA, GABRA6, CPOX, ITSN2, TOMM40, CYTIP, PYY,
PAH, BCHE, XK, CALD1, TCOF1, TRIM69, ABCB1, TRPM1, CPLX2, MFAP1, CD274, IL15, GFAP, NPTX2, SLC2A4, PROS1, PYCARD, CFLAR, GLP1R, NT5E, CLOCK, IL5, MTHFD1, PGC, GPR55,
GRM4, ALDH3A1, MBNL1
